ALX3 (ALX homeobox 3)
Homo sapiens, ChEA3 tissue library, colon

Content: genes co-expressed with the factor in samples of this tissue

Co-expressed genes (300):
PTCHD3P1 SMURF2P1 PFN1P6 STRIP1 AC009120.3 AC213203.1 PFN1P3 CDRT15 RP13-33H18.1 RP11-690I21.3 HMGB1P35 RP11-392E22.5 RP11-141C7.5 AP002884.2 PRSS51 AC010642.2 AC010547.9 RP4-614O4.11 RP11-553K23.2 RP11-894J14.5 RP11-23J9.7 RP3-465N24.5 CTD-2313N18.7 AC090958.5 RP11-369J21.13
IFITM4P RP11-74M13.5 RP11-50E11.2 XX-FW81066F1.2 DEFB109D RP11-84A14.6 RAB28P5 RP11-64D22.5 RP11-262H14.11 ST3GAL1P1 PDZK1P1 RP11-403I13.4 UOX RP11-343C2.9 RP11-382B18.5 RP3-511B24.5 RP11-403I13.9 RP11-303G3.6 ENPP7P7 RP11-885B4.2 MED28P7 GPR79P RP1-172N19.1 AC131097.4 RP11-157L3.6
PPP1R2P1 HMGN2P47 DEFB131A GIMD1 CTD-2207L17.1 ENPP7P3 ENPP7P2 RP11-119D9.4 RP11-481L19.3 AC005779.2 OR5BK1P CTC-295J13.3 DEFB109B MOXD2P SPDYE18 TEX21P GLUD1P6 RPSAP41 AC004381.8 AC130709.1 RFPL1 CTXN2 BMS1P3 RP11-481L19.2 RP5-937E21.8
CTD-2547E10.6 AC016582.2 ENPP7P4 RP11-15B24.3 CLDN34 ENPP7P1 SPINK7 NBPF5P HMGN2P35 FAM25A TRGV1 OR2A1 AC144568.4 RP11-402G3.3 HMGN2P38 DASS-23B5.1 FAM25BP RP13-210D15.4 CTC-459F4.6 RPL13P6 PFN1P4 RP13-210D15.9 FAM25G AC007283.4 ANTXRLP1
AC007228.8 RP11-1221G12.2 RP11-214K3.25 AP005242.1 BMS1P7 RP11-508N22.9 RP11-266K4.1 RP11-23J9.6 GRIFIN TTC36 AC025263.3 PGBD4P3 BP-2171C21.2 KCNK4 ULK4P2 MRPL35P3 KIF28P RP11-433C9.3 DEFB109A CEACAM20 PARP4P3 OR8T1P OR52H2P C5orf67 RP11-55J15.2
NUP210P3 RP11-204M4.2 FAM238A AC114737.3 RAB40AL HSFY2 HCG22 ZNF839P1 RP11-403P17.5 CPLX3 SCAMP1 PTP4A1P6 CYP4A26P RP11-551L14.8 RP11-12A20.11 MGAM2 RP11-404P21.9 RP11-100G15.12 NUPR2 CR848007.2 RP11-402G3.5 SULT1A3 OR5AH1P AC018804.6 ERLEC1P1
ACOT6 CCDC192 TDH RP11-474N8.9 SERTM2 RP11-106M3.2 RP11-343C2.7 RP11-727A23.8 ABCB1 ZNF705A CTC-250P20.2 SIGLEC22P CCDC179 PFN1P10 GOLGA8M AC073464.7 AC073135.8 CICP6 FBP2 OR6E1P OR52V1P ETDB RPS21P4 MRPS6P2 DCST1
RP4-777O23.3 GABARAPL3 GJA9 BMS1P2 PFN1P8 RP11-113C12.4 RP11-453E17.3 SLC6A21P KRT73 PPP1R2P2 CEP164P1 RP11-330M2.4 HMGN2P27 CSPG4P13 AC055876.1 RP11-586K12.13 FAM90A2P BMS1P4 MIPEPP3 PZP2P CCL27 FAM86HP KRT89P RP11-100G15.10 VPS11
RP11-98L12.2 RP5-875O13.6 SPTLC1P1 RP11-206L10.8 UBE2Q2P11 RP11-192I24.1 ZNF883 MT1CP ACR RBMY2EP CLEC20A TRIM26BP CD99P1 RP11-495P10.10 GS1-124K5.8 RP11-440I14.4 SNX18P26 RP11-340E6.1 AC000095.12 RP13-512J5.1 NPPA CALR4P RP11-69H7.2 CH17-478G19.2 GPR61
ADAM20P1 RP11-505K9.4 UBE2L2 ANKRD18CP NIPA2P1 RP11-141C7.2 HNRNPA1P62 KRTAP5-2 NKX2-2 RP11-96C23.11 ATE1OSP RP11-295P9.13 RP11-1223D19.1 NUS1P2 RP11-741G21.1 AC023908.1 GS1-259H13.13 TRIM17 GLUD1P2 RP11-403F21.4 LINC00674 RP11-123K3.4 PLGLA RP11-12A20.13 INCA1
SLC25A24P1 OR2C3 BPIFB9P PGA5 YTHDF3 RP11-6B6.3 FAM91A3P CSPG4P5 AC007875.2 RP11-58C22.1 ZFP92 RPL7P42 OR7E13P RP11-248C1.3 TMED11P RP11-231C14.6 TEX12 RP11-346J10.2 OR14A2 HCG27 ZCCHC18 FAM187B2P RPL23AP34 RP4-533D7.3 SMIM10L2B
HMGB3P20 BTNL10P AF011889.5 ACKR5 CSPG4P11 AC092835.2 AC093724.2 RPL23AP64 LILRP2 SERGEF RP11-353N4.5 FAM86FP LGALS9DP RP11-702H23.2 NFATC3 HCG9P5 RP11-645C24.4 SEC16B IMPA1P1 AL450992.6 TPBGL ALG1L2 AC243587.1 HMGN2P5 RIOX1
